microRNA: cfa-miR-1841
Species: Canis lupus familiaris
Database: miRDB v6.0
Method: targets predicted by MirTarget, scored from 50 to 100; a score above 80 is most likely real

Predicted targets, score 80 to 90 (123):
AAK1 ADGRL2 ADTRP ANKIB1 ANXA7 ARCN1 ARID4A ARID4B ARK2N ARPP19 BCKDHB BHMT2 C32H4orf17 CCNY CDC27 CDIN1 CEP57L1 CEP85 CFAP58 CHAF1B CYP8B1 DCTN4 DUSP6 EIF4E ELAVL4
ENOPH1 ENTPD5 F2RL2 FABP3 FAHD1 FCMR FGFBP3 FUS GAP43 GCSAM GOLGA3 GPR139 HAL HDAC8 HNRNPR IRAG1 JOSD1 JPH3 LMAN1 LOC102154596 LOC102155917 LOC106557930 LOC487177 LOC611401 LPP
LRRC8C MACROH2A1 MAMLD1 MAPK1 MAT2A ME1 MIER3 MLST8 NAA25 NDC1 NECTIN1 NEK6 NINL NR1H4 NSD2 NTAQ1 NUP98 OST4 PAFAH1B1 PAG1 PDE4A PIK3CG PIP5K1A POFUT4 POU2F1
PPP1R3B PPT2 PPWD1 PRKACB PRKAR2B PRKCE PTK7 PTPN11 QNG1 RAB10 RAB5B RAD51D RAPGEF4 RASAL2 RASGEF1B RBBP5 RBM12B RHBDD1 RLIM RTKN2 SENP2 SH3BP4 SH3PXD2A SLC16A1 SLC39A9
SLC7A14 SLU7 SP4 SPARC SRSF6 SSB TANC2 TENT4B TMEM178B TOP1 TP63 TRA2A TRIM32 TRMT10B TTLL6 TYW5 UPF3A VAMP2 VRK1 WIPF2 ZBED8L ZNF367 ZNF652

Predicted targets, score 90 to 100 (61):
ADAR AHCYL2 API5 ATP6V1A B3GALT2 BCAT1 CCDC43 CFL2 CGN CITED2 CLCN3 CLRN3 CNOT6L CNTN4 CTNND2 CYP4A11 DDAH1 DDN DHX40 DNAAF11 FOXN3 HPSE KRT23 MED18 MIDEAS
MMGT1 NCOA5 NDRG4 NECAP2 NSD1 NT5C3A NUFIP2 NUP155 OTUD7B PRDM1 RAB17 RARB RBBP4 RBM26 RNF169 RP1 SAMD4A SLC29A2 SLCO3A1 SMARCD2 SNX25 SPAST STC2 STK10 SUPT20H
TAOK1 TASOR TEAD1 TEX55 TMEM154 TMEM219 TXLNG XPO1 ZBTB10 ZDHHC5 ZNF609

Transcript models since retired from RefSeq, score 80 or more (308):
XM_003431631 XM_003639462 XM_003639489 XM_003639808 XM_005616936 XM_005617404 XM_005618180 XM_005618251 XM_005619165 XM_005619167 XM_005619168 XM_005619169 XM_005619829 XM_005620288 XM_005620773 XM_005620893 XM_005621339 XM_005621690 XM_005621952 XM_005621996 XM_005621998 XM_005621999 XM_005623648 XM_005623650 XM_005623651
XM_005623718 XM_005623733 XM_005623737 XM_005623786 XM_005624234 XM_005624236 XM_005624237 XM_005624238 XM_005624269 XM_005624270 XM_005624535 XM_005625347 XM_005625383 XM_005625384 XM_005625572 XM_005626139 XM_005626557 XM_005626558 XM_005626959 XM_005626961 XM_005627044 XM_005627174 XM_005627451 XM_005627673 XM_005627674
XM_005627692 XM_005627974 XM_005628265 XM_005628266 XM_005628505 XM_005628506 XM_005628674 XM_005629275 XM_005629742 XM_005629929 XM_005630377 XM_005630378 XM_005630379 XM_005630613 XM_005630615 XM_005630616 XM_005630617 XM_005630618 XM_005630655 XM_005630656 XM_005630957 XM_005631045 XM_005631742 XM_005631764 XM_005632016
XM_005632017 XM_005632018 XM_005632019 XM_005633222 XM_005633563 XM_005633565 XM_005633682 XM_005633757 XM_005633958 XM_005634545 XM_005635602 XM_005635603 XM_005635606 XM_005635613 XM_005635615 XM_005635616 XM_005635617 XM_005635761 XM_005635763 XM_005635765 XM_005636888 XM_005637005 XM_005637930 XM_005638069 XM_005638070
XM_005638071 XM_005638074 XM_005638724 XM_005639115 XM_005639448 XM_005639449 XM_005639581 XM_005639713 XM_005639714 XM_005639818 XM_005639819 XM_005639820 XM_005639821 XM_005640281 XM_005640282 XM_005640284 XM_005640317 XM_005641897 XM_005641930 XM_005641931 XM_005641932 XM_005641991 XM_005641992 XM_014106427 XM_014106608
XM_014106609 XM_014106610 XM_014106611 XM_014107354 XM_014108391 XM_014108511 XM_014108731 XM_014108912 XM_014108913 XM_014108951 XM_014109175 XM_014109177 XM_014109245 XM_014109676 XM_014109995 XM_014109999 XM_014110369 XM_014110378 XM_014110686 XM_014110688 XM_014110689 XM_014110704 XM_014111009 XM_014111595 XM_014111623
XM_014111666 XM_014111820 XM_014111925 XM_014111926 XM_014111927 XM_014111930 XM_014111931 XM_014111932 XM_014111933 XM_014111969 XM_014111970 XM_014111971 XM_014112260 XM_014112333 XM_014112912 XM_014112989 XM_014113449 XM_014114051 XM_014114131 XM_014114233 XM_014114234 XM_014114235 XM_014114236 XM_014114237 XM_014114238
XM_014114239 XM_014114240 XM_014114241 XM_014114264 XM_014114393 XM_014114394 XM_014114395 XM_014114396 XM_014114397 XM_014114398 XM_014114399 XM_014114400 XM_014114401 XM_014114402 XM_014114403 XM_014114405 XM_014114406 XM_014114407 XM_014114415 XM_014114416 XM_014114450 XM_014114491 XM_014114492 XM_014114613 XM_014114811
XM_014114852 XM_014114867 XM_014114868 XM_014114994 XM_014116018 XM_014116019 XM_014116051 XM_014116053 XM_014116054 XM_014116055 XM_014116056 XM_014116057 XM_014116058 XM_014116119 XM_014116396 XM_014116397 XM_014116403 XM_014116596 XM_014116597 XM_014116847 XM_014117332 XM_014117543 XM_014118354 XM_014118806 XM_014118868
XM_014118936 XM_014119055 XM_014119200 XM_014119201 XM_014119692 XM_014119693 XM_014119694 XM_014120095 XM_014120199 XM_014120200 XM_014120201 XM_014120202 XM_014120203 XM_014120204 XM_014120205 XM_014120206 XM_014120207 XM_014120208 XM_014120209 XM_014120210 XM_014120211 XM_014120212 XM_014120213 XM_014120214 XM_014120365
XM_014120366 XM_014120367 XM_014120368 XM_014120369 XM_014120370 XM_014120371 XM_014120372 XM_014120373 XM_014120560 XM_014120562 XM_014120648 XM_014120649 XM_014120778 XM_014120834 XM_014120872 XM_014120885 XM_014120890 XM_014120907 XM_014120923 XM_014120940 XM_014121314 XM_014121315 XM_014121656 XM_014121657 XM_014121658
XM_014121839 XM_014122566 XM_014122567 XM_014122601 XM_014122602 XM_014122603 XM_014122604 XM_532542 XM_532888 XM_535270 XM_536289 XM_538557 XM_538948 XM_539311 XM_542822 XM_544483 XM_545655 XM_546056 XM_546411 XM_546967 XM_547055 XM_547289 XM_549360 XM_844926 XM_845104
XM_845304 XM_846955 XM_848143 XM_848443 XM_850405 XM_857278 XM_859342 XM_859395
